Organism: Mus musculus
Source: Gene Ontology annotations
Aspect: biological process
Further genes annotated only to more specific terms: 365
Evidence codes: IBA biological aspect of ancestor; IEA electronic annotation; IGI genetic interaction; IMP mutant phenotype

Genes annotated directly (5):
- Eya1 (EYA transcriptional coactivator and phosphatase 1): acts upstream of or within, IGI with Eya2 (results in development of limb) PMID:17098221
- Eya2 (EYA transcriptional coactivator and phosphatase 2): acts upstream of or within, IGI with Eya1 (results in development of limb) PMID:17098221
- Ifrd1 (interferon-related developmental regulator 1): acts upstream of or within, IMP PMID:15060170
- Pgm5 (phosphoglucomutase 5): involved in, IBA
- Shh (sonic hedgehog signaling molecule): acts upstream of or within, IMP (results in development of limb) PMID:11171399

Genes annotated directly: involved in, IEA (4):
- Hey1 (hairy/enhancer-of-split related with YRPW motif 1)
- Hey2 (hairy/enhancer-of-split related with YRPW motif 2)
- Heyl (hairy/enhancer-of-split related with YRPW motif-like)
- Tgfb2 (transforming growth factor, beta 2)

GO term: striated muscle tissue development
The process whose specific outcome is the progression of a striated muscle over time, from its formation to the mature structure. Striated muscle contain fibers that are divided by transverse bands into striations, and cardiac and skeletal muscle are types of striated muscle. Skeletal muscle myoblasts fuse to form myotubes and eventually multinucleated muscle fibers. The fusion of cardiac cells is very rare and can only form binucleate cells.
Identifier: GO:0014706
Parent terms: is a muscle tissue development
Child terms with annotated genes: pulmonary myocardium development (3); skeletal muscle tissue development (165); cardiac muscle tissue development (222)
